Gap junction beta-5 protein (Cx31.1)
Therapeutic Target Database, literature-reported target

Gene: GJB5
Synonyms: Connexin-31.1
Class: Gap junction-forming connexin
Function: One gap junction consists of a cluster of closely packed pairs of transmembrane channels, the connexons, through which materials of low MW diffuse from one cell to a neighboring cell.

Drugs by highest clinical status
Investigative: octanol (inhibitor)
